Trigeminal neuralgia
Homo sapiens, Enrichr library Rare Diseases AutoRIF Gene Lists

Set type: genes associated with a disease
Resource: https://amp.pharm.mssm.edu/geneshot/

Genes (115):
NSF CA2 C2 MOS TTN TNF PRKN VIP ADM PRKCG NIN NNT BAD PTN PTS TLE5 NODAL SCD CCS MIP FOS NPY NES KIT MAL
NF2 CRP F2 SCN9A PREP NTRK1 MSN NGF FER POLE ARC GFAP SCN10A LEPR C6 NAV1 RAN TNR CCL2 PGP PALM VIT NMS GLA ADA
LARS1 PRTG ADRA2A C7 LEP RHO CAST CA1 SAG KY TLR4 GAN STRADA CAPS AGA ASL BCR DSP HLA-B BPI GK TLR2 TRPM8 SRI SCN11A
CCR2 HLA-A ITCH ST7 CHIA TG COIL TNC C3 MVD MPO AFP GDNF AIDA ABR SLC17A6 TRPV1 POLI TRPA1 SCN3A CD4 CACNA2D1 POMC CFP NUMB
PGR BOLL MARCO ICAM1 BDNF TCF3 C5 AQP4 PAM REN DBP NAPB IL18 TSN ATF3
